Organism: Homo sapiens
Source: Gene Ontology annotations
Aspect: biological process
Evidence codes: IEA electronic annotation; ISS sequence or structural similarity

Genes annotated directly (2):
- SOX9 (SRY-box transcription factor 9): involved in, ISS; IEA
- SOX8 (SRY-box transcription factor 8): involved in, ISS; IEA

GO term: renal vesicle induction
Signaling at short range between cells of the ureteric bud terminus and the kidney mesenchyme that positively regulates the formation of the renal vesicle.
Identifier: GO:0072034
Synonyms: nephron induction; positive regulation of nephron formation
Parent terms: is a developmental induction; is a positive regulation of kidney development; is a positive regulation of animal organ morphogenesis; is a positive regulation of morphogenesis of an epithelium
Regulates: positively regulates renal vesicle formation
